# NEDD4

Organism: Homo sapiens
Source: Harmonizome dataset Pathway Commons Protein-Protein Interactions
Set type: interacting protein
Association: protein-protein associations from low-throughput or high-throughput protein-protein interaction data
Measurement: association by data aggregation

neural precursor cell expressed, developmentally down-regulated 4, E3 ubiquitin protein ligase.  (NCBI Entrez Gene Database, 4734)

Genes (1144):
AAK1, AAMP, ABL1, ABL2, ACACA, ACADM, ACAT1, ACOX1, ACSL4, ACSS2, ACTA2, ACTB, ACTBL2, ACTG1, ACTN1, ADRB2, AGL, AGO1, AGO2, AGR2, AHCY, AHNAK, AHSA1, AIFM1, AIMP1,
AKT1, AKT3, ALB, ALDH2, ALDH3A2, ALDH9A1, ALDOC, ALYREF, AMOT, AMOTL1, AMPD1, AMPD2, ANK2, ANKFY1, ANKRD13D, ANPEP, ANXA1, ANXA11, ANXA13, ANXA2, ANXA4, ANXA7, ANXA9, AP1B1, AP1G2,
AP2A1, AP3S1, APBB1, APOBEC3B, ARCN1, ARF1, ARFGEF2, ARG1, ARHGAP1, ARHGDIB, ARID1A, ARID1B, ARRB1, ARRB2, ARRDC1, ARRDC3, ARRDC4, ASAH1, ASPH, ASPSCR1, ATG16L1, ATG2A, ATG3, ATG4A, ATG4B,
ATG7, ATP1A2, ATP5F1A, ATP5F1B, ATP5F1C, ATP5MG, ATP5PO, ATP6V1B2, ATP6V1G2, ATP6V1H, AURKC, AZGP1, BABAM2, BAG4, BAG6, BAIAP2, BCAS2, BCKDHA, BCL2L2-PABPN1, BECN1, BLMH, BMPR1A, BPNT1, BRCA2, BRIX1,
BTRC, BUB3, BZW1, BZW2, C11orf58, C18orf32, C1QBP, C8orf33, CAD, CALCOCO1, CALML5, CALR, CALU, CAMK1D, CAMK4, CAMKK2, CAND1, CANX, CAPG, CAPZA1, CAPZA2, CAPZB, CARM1, CASP1, CASP3,
CASP6, CASP7, CAT, CBLB, CBR3, CBS, CCDC22, CCNH, CCT2, CCT3, CCT4, CCT6A, CCT7, CCT8, CD2BP2, CD9, CDC25C, CDC5L, CDK4, CDK5, CDK5R1, CDSN, CEP164, CES2, CFL1,
CFTR, CHD4, CHTF18, CHTOP, CIRBP, CKAP4, CKB, CLIC1, CLIC2, CLINT1, CLK3, CLTA, CLTC, CLTCL1, CNN3, COA6, COASY, COG1, COG4, COG6, COPA, COPB1, COPB2, COPG1, COPG2,
COPS2, COPS3, COPS4, COPS5, COPS6, COPS7A, COPS7B, COPS8, COPZ1, COXFA4, CPSF1, CPSF6, CRKL, CSE1L, CSNK1D, CSNK2B, CSRP2, CSTA, CSTB, CTPS1, CTSA, CTSD, CUEDC1, CUL1, CUL2,
CUL3, CUL4A, CYFIP1, CYP2C8, CYP4Z2P, DAP3, DAZAP1, DAZAP2, DCD, DCTN2, DCUN1D1, DDB1, DDOST, DDX1, DDX17, DDX21, DDX24, DDX27, DDX3X, DDX5, DDX54, DGAT2L7P, DHX15, DHX30, DHX36,
DHX57, DHX9, DIAPH1, DKC1, DLAT, DLD, DLST, DMD, DNAAF4, DNAAF5, DNAJA1, DNAJB1, DNAJC10, DNM2, DOK1, DOK7, DPF2, DRG1, DSC2, DSG1, DSG4, DSP, DSTN, DTYMK, DUT,
DVL1, DYNC1H1, DYNC1LI1, DYRK4, EBAG9, EBNA1BP2, ECH1, ECPAS, EEF1A1, EEF1A2, EEF1B2, EEF1G, EEF2, EFHD2, EFTUD2, EGFR, EHD1, EIF2AK2, EIF4A1, EIF5A, EIF5A2, EIF6, ELAVL1, ELMO1, ENO1,
ENO2, EPB41L2, EPDR1, EPHA5, EPPK1, EPRS1, EPS15, ERBB3, ERBB4, ERG, ERMN, ESYT1, EWSR1, EXOC4, EXOSC1, EXOSC10, EXOSC2, EXOSC3, EXOSC4, EXOSC9, EZR, F7, FAM91A1, FANCD2, FANCI,
FASN, FAU, FBL, FBXL15, FBXL18, FES, FGF12, FGF21, FGFR1, FGFR2, FIG4, FKBP3, FKBP4, FLCN, FLG2, FLNA, FLNB, FLNC, FLT1, FLT4, FNBP1, FNIP1, FNTB, FOXK1, FTO,
FTSJ3, FUBP1, FUNDC1, FUS, FYCO1, FYN, G3BP1, G3BP2, G6PD, GABARAP, GABARAPL1, GABARAPL2, GAPDH, GAR1, GARS1, GART, GAS7, GBA1, GDI1, GFAP, GFUS, GGA3, GJA1, GLA, GLMN,
GM2A, GMPPA, GNE, GNL3, GPA33, GPC4, GPC6, GPI, GPN1, GRB10, GRIA1, GRIN2A, GRIN2D, GRK4, GRK7, GRSF1, GRWD1, GSN, GSTP1, GTF2I, GTF3C3, GTPBP4, GUCD1, GUCY2F, GYG1,
GYS1, GYS2, H1-0, H1-10, H1-2, H2AC4, H2AZ2, H2BC13, H2BC21, H4C6, HACD3, HADHA, HADHB, HAT1, HGS, HLA-B, HMGB1, HNRNPA0, HNRNPA1, HNRNPA2B1, HNRNPA3, HNRNPAB, HNRNPC, HNRNPD, HNRNPDL,
HNRNPF, HNRNPH1, HNRNPH2, HNRNPH3, HNRNPK, HNRNPL, HNRNPM, HNRNPR, HNRNPU, HNRNPUL1, HP1BP3, HPRT1, HSD17B10, HSD17B4, HSDL2, HSP90AA1, HSP90AA2P, HSP90AB1, HSP90B1, HSPA1B, HSPA1L, HSPA4, HSPA4L, HSPA5, HSPA6,
HSPA7, HSPA8, HSPA9, HSPB1, HSPD1, HSPE1, HSPH1, HUWE1, HYOU1, IARS1, IGF1R, IGF2BP1, IGF2BP2, IGF2BP3, IGHG2, IGHM, IGKV1-5, IL2RB, IL2RG, ILF2, ILF3, IMPDH2, IPO4, IPO5, IQGAP1,
IQGAP2, IQGAP3, IRGQ, IRS1, ISG15, ITCH, JHY, JUN, JUP, KARS1, KBTBD6, KBTBD7, KCNAB1, KCNAB2, KCNH2, KCNQ1, KEAP1, KHSRP, KIF26B, KIF5B, KIFC3, KLC4, KNTC1, KPNB1, KRT1,
KRT10, KRT13, KRT14, KRT16, KRT17, KRT2, KRT24, KRT3, KRT31, KRT33B, KRT35, KRT4, KRT5, KRT6A, KRT6B, KRT6C, KRT71, KRT75, KRT76, KRT77, KRT78, KRT80, KRT82, KRT85, KRT9,
KYAT3, LANCL1, LAP3, LAPTM4A, LAPTM4B, LAPTM5, LARP1, LASP1, LDHA, LETM2, LGALS3BP, LGALS4, LGALS7B, LGMN, LIN7A, LITAF, LLGL1, LMNA, LRRC15, LRRK1, LSM2, LTN1, LUC7L2, LYAR, MAP1A,
MAP1B, MAP1LC3A, MAP1LC3B, MAP1LC3C, MAP1S, MAP2, MAP3K2, MAP3K3, MAP3K5, MAP4K5, MAP7, MAPK3, MAPK8, MAPKAPK3, MARK2, MARK4, MARS1, MATR3, MCCC2, MCM3, MCM5, MDH2, MDM2, MGRN1, MIF,
MINPP1, MLANA, MOB3A, MOV10, MPP2, MROH1, MRPL19, MSH6, MSN, MTDH, MTHFD1, MTMR4, MTPN, MTREX, MVB12A, MX1, MYBBP1A, MYH11, MYH14, MYH9, MYL12B, MYL6, MYL6B, MYO1B, MYO1C,
MYO1E, MYO1F, MYO6, MYZAP, N4BP2, N4BP3, NACA, NADSYN1, NAP1L1, NAP1L4, NBR1, NCBP1, NCKAP1, NCOA7, NDFIP1, NDFIP2, NEK9, NFE2, NFKB1, NHP2, NIF3L1, NIP7, NIPSNAP1, NIPSNAP2, NKRF,
NME1, NOC3L, NOM1, NOP2, NPM1, NSMAF, NSRP1, NTPCR, NTRK1, NUCLEOLIN, NUDT1, NUDT16L1, NUDT21, NUP210, NUP214, NUP42, NUP88, NXF1, OLA1, OSBP, OXSR1, P4HB, PABPC1, PABPC4, PABPN1,
PACS1, PAICS, PAIP2, PARP16, PCBD1, PCBP1, PCBP2, PCMT1, PCNA, PDCD6, PDCD6IP, PDGFRB, PDHB, PDIA3, PDIA6, PDXK, PEBP1, PFKFB2, PFKL, PFKM, PFKP, PFN1, PFN2, PGAM2, PGK1,
PHB1, PHB2, PHGDH, PI4K2A, PIK3CG, PIN1, PIP, PIP4K2C, PKM, PKN2, PKP1, PLA2G4A, PLCD3, PLEC, PLEK2, PLEKHA5, PLIN3, PLK1, PLK2, PLOD1, PLOD3, PLRG1, PLS1, PLS3, PMEPA1,
POF1B, POFUT2, POLR1A, POLR2A, POLR2B, POLR2C, POLR2E, POLR3A, PPA1, PPARG, PPIA, PPIB, PPP1CC, PPP2CA, PPP2R1A, PPP2R2B, PPP3CB, PQBP1, PRDX1, PRDX2, PRDX3, PRDX4, PRDX6, PRH2, PRKAA1,
PRKAG1, PRKAR1A, PRKCA, PRKCI, PRKCZ, PRKDC, PRKG2, PRKX, PRMT1, PRMT5, PRPF19, PRPF38B, PRPF39, PRPF40A, PRPF6, PRPF8, PRPH, PRPS2, PRR16, PRRC2C, PRRG1, PRRG2, PSMA6, PSMB1, PSMB2,
PSMB5, PSMC3, PSMC4, PSMD4, PSME3, PSPC1, PTBP1, PTCH1, PTEN, PTER, PUF60, PURA, PWP1, PYGB, PYGL, PYM1, QPCT, RAB10, RAB11A, RAB11B, RAB11FIP5, RAB15, RAB1A, RAB33B, RAB39A,
RAB3GAP1, RAB3GAP2, RAB5B, RAB5C, RAB7A, RABGAP1, RAC1, RAC2, RACK1, RAD51AP1, RAE1, RAF1, RAN, RANBP10, RANBP2, RANBP6, RAP2A, RAPGEF2, RAPGEF6, RASGEF1A, RASL11B, RASSF5, RB1CC1, RBBP4, RBBP6,
RBCK1, RBM14, RBM28, RBM34, RBM39, RBM4B, RBMXL2, RBX1, RCBTB1, RCC2, RCN2, RDX, RFC1, RFC2, RFC4, RFC5, RFT1, RNF11, RNF7, RNMT, RO60, RPAP2, RPAP3, RPF2, RPL10,
RPL10A, RPL10L, RPL11, RPL12, RPL13, RPL13A, RPL14, RPL15, RPL18, RPL18A, RPL19, RPL21, RPL22, RPL23, RPL23A, RPL24, RPL26L1, RPL27, RPL28, RPL3, RPL30, RPL31, RPL34, RPL35A, RPL36,
RPL37A, RPL4, RPL5, RPL6, RPL7, RPL7A, RPL7L1, RPL8, RPLP0, RPLP1, RPLP2, RPN1, RPS10, RPS11, RPS13, RPS14, RPS15A, RPS16, RPS17, RPS18, RPS19, RPS2, RPS20, RPS23, RPS24,
RPS25, RPS3, RPS3A, RPS4X, RPS5, RPS6, RPS6KA3, RPS6KA4, RPS6KB1, RPS7, RPS8, RPS9, RPSA, RPTN, RRP1, RRS1, RSL1D1, RSU1, RTCB, RTF1, RTRAF, RUVBL1, RUVBL2, S100A11, S100A16,
S100A8, S100A9, SAAL1, SAFB2, SAMHD1, SAMSN1, SAP18, SCAMP3, SCN5A, SCN8A, SCNN1A, SCNN1B, SCNN1G, SCP2, SDHA, SDHB, SEC23A, SEC23B, SEC24A, SEC24B, SEC24C, SEPTIN2, SEPTIN7, SEPTIN9, SERBP1,
SERPINB1, SERPINB13, SERPINB2, SERPINB3, SERPINB4, SERPINB6, SERPINH1, SET, SF3B1, SF3B3, SF3B4, SFN, SFPQ, SFTPC, SGK1, SGK2, SGTA, SH3KBP1, SHTN1, SIVA1, SKIL, SKP1, SLC11A2, SLC12A3, SLC23A2,
SLC25A3, SLC25A5, SLC25A6, SLC38A3, SLC5A7, SLC6A3, SLC9A1, SLK, SMAD1, SMAD2, SMAD3, SMAD5, SMAD6, SMAD7, SMARCA4, SMARCB1, SMARCC1, SMARCC2, SMC1A, SMG1, SMO, SMURF1, SMURF2, SNCA, SNRNP200,
SNRNP27, SNRNP70, SNRPA, SNRPB, SNRPC, SNRPD1, SNRPD2, SNRPD3, SNRPE, SNRPF, SNRPG, SNX2, SP140L, SPANXN3, SPRY1, SPRY2, SPTAN1, SPTBN1, SQSTM1, SRMS, SRP14, SRP68, SRP72, SRRM2, SRRT,
SRSF1, SRSF10, SRSF11, SRSF2, SRSF3, SRSF4, SRSF5, SRSF7, SSB, SSBP1, SSR4, ST13P4, STARD10, STAT1, STAT3, STBD1, STIP1, STK24, STK25, STK3, STK31, STK4, STRAP, STRBP, STRN3,
SULF1, SUPT16H, SYK, SYNCRIP, SYT1, TAF15, TAF1B, TAGLN2, TALDO1, TARDBP, TBC1D15, TBC1D2B, TBC1D7, TBK1, TCEANC, TCERG1, TCP1, TCP11L1, TEAD2, TECPR2, TEFM, TENM3, TEX10, TF, TFG,
TGM1, TGM3, THOC6, THRAP3, TIA1, TIAL1, TIMM50, TKFC, TLN1, TMC1, TMED10, TMEM160, TMPO, TNIK, TNK2, TNPO1, TNRC6B, TOE1, TOM1, TOM1L2, TOP1, TP53I3, TP73, TPI1, TPM3,
TPT1, TRA2A, TRAP1, TRIM21, TRIM28, TRIM44, TRIM45, TRIM52, TRPV6, TSG101, TSLIG3A, TSR1, TSR2, TTBK2, TTC39B, TTYH2, TTYH3, TUBA1C, TUBA4A, TUBB, TUBB1, TUBB2A, TUBB4B, TUFM, TUT4,
TXN, U2AF1, U2AF2, U2SURP, UBA1, UBA5, UBA52, UBAP2L, UBB, UBC, UBE2D1, UBE2D2, UBE2D3, UBE2E1, UBE2L3, UBE2M, UBE2O, UBE2R2, UBOX5, UBQLN1, UBXN1, UNC45A, UNC80, URI1, VAC14,
VDAC2, VIM, VPS35, VSIG8, VSNL1, VTN, WBP1, WBP2, WBP4, WDFY3, WDR11, WDR45B, WDR5, WDR62, WDR77, WDR82, WEE1, WWOX, XPO1, XPO5, XPO7, XPOT, XRCC5, XRCC6, XRN2,
YAE1, YBX1, YBX3, YES1, YLPM1, YOD1, YTHDC2, YTHDF2, YWHAB, YWHAE, YWHAQ, YWHAZ, YY1, ZC3H4, ZC3HAV1L, ZNF510, ZNF638, ZNF768, ZW10

Link: http://www.ncbi.nlm.nih.gov/gene/4734
